# Diphenylmethanamine

Organism: Homo sapiens
Source: Probes & Drugs

Targets (8):
- GRIN3B (glutamate ionotropic receptor NMDA type subunit 3B): biochemical pActivity 4.19
- GRIN1 (glutamate ionotropic receptor NMDA type subunit 1): biochemical pActivity 4.19
- GRIN2D (glutamate ionotropic receptor NMDA type subunit 2D): biochemical pActivity 4.19
- GRIN3A (glutamate ionotropic receptor NMDA type subunit 3A): biochemical pActivity 4.19
- GRIN2B (glutamate ionotropic receptor NMDA type subunit 2B): biochemical pActivity 4.19
- GRIN2C (glutamate ionotropic receptor NMDA type subunit 2C): biochemical pActivity 4.19
- REP: biochemical pActivity 6.89
- GRIN2A (glutamate ionotropic receptor NMDA type subunit 2A): biochemical pActivity 4.19
